Transcription factor: TRERF1 (transcriptional regulating factor 1)
Species: Homo sapiens
Database: ChEA3 tissue library, osteoblast
Content: genes co-expressed with the factor in samples of this tissue

Co-expressed genes (300):
JRK, DCHS1, TRRAP, MBOAT1, MRGPRF, RXRA, CTDSP2, BAHCC1, CXCL12, UBTF, SRCAP, POGLUT3, RALGPS2, CREBBP, RARG, SMAD9, NLGN3, KIF7, NAV2, PHF2, GUSB, SCARA3, HCFC1, PTN, ID2,
SEMA3A, HS6ST1, GPR161, KAT6A, DENND4B, ERLIN1, MATN2, KCNS3, ZC3H4, CIC, CDC42EP4, GAL3ST4, ELF4, IKZF4, SLC9A8, NUP214, ATOH8, SCN1B, GTF2IRD1, SVIL2P, UNC119B, ZNF618, GLYR1, SMAD6, HNRNPUL2-BSCL2,
HTRA3, PRRT2, NFIX, TMEM100, EP400, PRR12, RASSF5, CDC20P1, CASP2, ADNP, NUMA1, SETD1B, CALHM2, TSHZ1, PCTP, MIDN, METRNL, ARID1A, MLLT6, NFIC, ZFP36L2, OSR1, ANKFY1, APPL2, SEMA3B,
MBNL3, LDB2, PARM1, TMEM94, PDZRN3, VEZF1, CARM1, CDC25B, PRRC2B, MADD, KLF4, KMT2D, PTGR3, KHDRBS1, ANKRD33B, FRS3, GSTM5, HNRNPUL1, SLC38A4, APLP2, SCAF4, BRD4, SAFB, CTCF, MLLT1,
PROCA1, HERC3, MAMSTR, GPR153, NYAP1, KREMEN1, RP11-622C24.1, RP11-824M15.3, PBX4, XPNPEP2, TENT4A, SCMH1, GPD2, NID1, IRX1, PCNT, SLIT2, ADCY3, CBX5, GSE1, ZMIZ1, AMY2A, TJP2, B3GNT8, AR,
HP1BP3, ARHGEF40, SLC9A9, XKR8, PRIMA1, TAF6, SYT11, TBC1D9, RP11-248C1.3, KAZALD1, RAPGEF1, LMNA, RERE, HNRNPU, SLCO3A1, HEATR6, S100A4, TUB, SORBS3, PYGO2, DENND3, WASF2, GLI3, RASA4, BCL9L,
SNX33, ALDH3B1, AHNAK, PCDHGB7, ANKRD53, NFIL3, SRSF4, BOC, ANO8, RP11-381E24.1, PEG10, MAGEH1, LRRC75B, GANAB, POLR2A, OR13C2, LSM14B, GPATCH8, RARRES1, TMEM200B, CHST14, CCBE1, AXL, TRPC3, SNCAIP,
REPIN1, BDKRB2, USP51, GPRC5B, NEURL1B, ISM1, CLU, NCOA6, ZNF503, CPXM2, IL11RA, PLXNC1, FAM110B, ADGRA3, TLN2, GSTM4, ZMYM3, FOSL2, MYO18A, PRRC2A, RP11-813P10.2, GREM2, WNT2, ALX3, KLF3,
CABIN1, RBFOX2, KCNMB3P1, CIT, CCDC97, UNK, C1R, GPSM2, SUPT16H, SELENON, CTC-435M10.3, NAB2, AC240274.1, RP11-903H12.5, ADD1, NOSTRIN, CCDC74B, TIMP2, CUZD1, RNF26, BRD3, FNDC3A, C18orf54, CTDSP1, BX842568.1,
UPF1, KDM2A, IQGAP3, PRX, MED1, ZBTB39, TOP2B, ANXA2, ZFP36, FOXF2, KDM3B, TNS2, TMEM119, VWFP1, PPP1R9B, AL078584.1, TWIST1, NDRG4, FAM167B, RASL12, THRAP3, DEFB1, ATP8B2, INO80, TRPV4,
SERPING1, HOXD13, TXLNB, MKI67, NDN, FGR, FGD1, AXIN2, KNL1, SMC3, PTCH1, ADAMTS1, CAPN5, RAB3D, MASP1, RTL10, PPFIA2, PTPRU, AC093838.4, PPP1R26, IRS1, PLCL2, MFSD6, ERMP1, SEMA4A,
SELENBP1, VASN, ZC3H3, SIN3A, CD248, ACE, PRRX2, LPCAT1, ZBTB4, TMEM109, TTTY25P, CKAP5, CCDC184, RNF24, WEE1, SMG7, DUSP18, CTBP2, SEPTIN9, REXO1L2P, MON1B, PRKAR2B, PBX1, FAM20C, ADGRG6
